Disease: POMT1-related limb-girdle muscular dystrophy R11
Species: Homo sapiens
Database: Orphanet rare diseases and associated genes
Description: A form of limb-girdle muscular dystrophy characterized by the onset of slowly progressive proximal muscle weakness during childhood (with fatigue and difficulty running and climbing stairs) and developmental delay. Mild intellectual deficit and microcephaly, without any obvious structural brain abnormality, are found in all patients. Mild pseudohypertrophy and joint contractures of the ankles have also been reported.
Identifier: ORPHA:86812
Parent terms: is a Disorder of O-mannosylglycan synthesis; is a Congenital disorder of glycosylation with neurological involvement; is a Autosomal recessive limb-girdle muscular dystrophy; is a Qualitative or quantitative defects of protein O-mannosyltransferase 1; is a Rare syndromic intellectual disability without multiple congenital anomalies/dysmorphic syndrome

Associated genes (1):
- POMT1 (protein O-mannosyltransferase 1): disease-causing germline mutation(s), PMID:20301582
